microRNA set: PTAFR
Species: Homo sapiens
Database: miEAA, miRTarBase mature

microRNAs (33):
hsa-miR-125b-2-3p, hsa-miR-1281, hsa-miR-1307-3p, hsa-miR-149-5p, hsa-miR-186-3p, hsa-miR-188-3p, hsa-miR-208a-5p, hsa-miR-208b-5p, hsa-miR-221-5p, hsa-miR-2276-3p, hsa-miR-24-3p, hsa-miR-3156-3p, hsa-miR-3157-5p, hsa-miR-335-5p, hsa-miR-3663-5p, hsa-miR-4284, hsa-miR-4301, hsa-miR-4463, hsa-miR-4485-5p, hsa-miR-4494, hsa-miR-4635, hsa-miR-4716-5p, hsa-miR-5193, hsa-miR-532-3p, hsa-miR-562,
hsa-miR-5697, hsa-miR-660-3p, hsa-miR-6749-3p, hsa-miR-6778-3p, hsa-miR-6788-3p, hsa-miR-6791-3p, hsa-miR-6829-3p, hsa-miR-8073
